Disease: type 1 diabetes mellitus 2
Species: Mus musculus
Database: Alliance of Genome Resources disease annotations
Description: A type 1 diabetes mellitus that has material basis in autosomal dominant inheritance of mutation of the INS gene on chromosome 11p15.5.
Identifier: DOID:0110741
Synonyms: IDDM2; insulin-dependent diabetes mellitus 2; T1D2
Parent terms: is a autosomal dominant disease; is a inherited metabolic disorder; is a type 1 diabetes mellitus
Evidence codes: IEA electronic annotation; TAS traceable author statement

Associated genes (3):
- Igf2 (insulin-like growth factor 2): implicated, TAS (Tg(Ins-Igf2)1Fbos) PMID:10727441
- Ins1 (insulin I): implicated via orthology, IEA based on INS (Hsa)
- Ins2 (insulin II): implicated via orthology, IEA based on INS (Hsa)

Shown not to apply (1):
- Hk2 (hexokinase 2): not implicated, TAS (Hk2<tm1Laak>) PMID:10428828
